# Pancreatoblastoma

Organism: Homo sapiens
Source: Enrichr library Rare Diseases AutoRIF Gene Lists
Set type: genes associated with a disease
Resource: https://amp.pharm.mssm.edu/geneshot/

Genes (61):
- ABCC8 (ATP binding cassette subfamily C member 8)
- ACCS (1-aminocyclopropane-1-carboxylate synthase homolog (inactive))
- ADM (adrenomedullin)
- AFP (alpha fetoprotein)
- APC (APC regulator of Wnt signaling pathway)
- ARID1A (AT-rich interaction domain 1A)
- ATM (ATM serine/threonine kinase)
- BAD (BCL2 associated agonist of cell death)
- BAP1 (BRCA1 associated deubiquitinase 1)
- BCL10 (BCL10 immune signaling adaptor)
- BRAF (B-Raf proto-oncogene, serine/threonine kinase)
- BRCA2 (BRCA2 DNA repair associated)
- CD99 (CD99 molecule (Xg blood group))
- CDH1 (cadherin 1)
- CDKN2A (cyclin dependent kinase inhibitor 2A)
- CDX2 (caudal type homeobox 2)
- CEACAM5 (CEA cell adhesion molecule 5)
- CGA (glycoprotein hormones, alpha polypeptide)
- CLDN5 (claudin 5)
- CLDN7 (claudin 7)
- CTNNB1 (catenin beta 1)
- DPT (dermatopontin)
- FAP (fibroblast activation protein alpha)
- GNAS (GNAS complex locus)
- GPI (glucose-6-phosphate isomerase)
- HBA1 (hemoglobin subunit alpha 1)
- IGF2 (insulin like growth factor 2)
- JAK1 (Janus kinase 1)
- KCNJ1 (potassium inwardly rectifying channel subfamily J member 1)
- KIT (KIT proto-oncogene, receptor tyrosine kinase)
- KRAS (KRas proto-oncogene, GTPase)
- KRT5 (keratin 5)
- LGR5 (leucine rich repeat containing G protein-coupled receptor 5)
- MARCO (macrophage receptor with collagenous structure)
- MEN1 (menin 1)
- MSN (moesin)
- MUC2 (mucin 2, oligomeric mucus/gel-forming)
- MYC (MYC proto-oncogene, bHLH transcription factor)
- NES (nestin)
- OSCAR (osteoclast associated Ig-like receptor)
- PALB2 (partner and localizer of BRCA2)
- PDX1 (pancreatic and duodenal homeobox 1)
- PKD2 (polycystin 2, transient receptor potential cation channel)
- POMC (proopiomelanocortin)
- POR (cytochrome p450 oxidoreductase)
- PSCA (prostate stem cell antigen)
- PTEN (phosphatase and tensin homolog)
- RASSF1 (Ras association domain family member 1)
- RB1 (RB transcriptional corepressor 1)
- REG1A (regenerating family member 1 alpha)
- RNF43 (ring finger protein 43)
- SCT (secretin)
- SERPINH1 (serpin family H member 1)
- SFN (stratifin)
- SMAD4 (SMAD family member 4)
- SOX11 (SRY-box transcription factor 11)
- SPN (sialophorin)
- SRMS (src-related kinase lacking C-terminal regulatory tyrosine and N-terminal myristylation sites)
- TFE3 (transcription factor binding to IGHM enhancer 3)
- TP53 (tumor protein p53)
- WT1 (WT1 transcription factor)
